Ar
Mus musculus (genes given as human orthologs), Harmonizome dataset JASPAR Predicted Mouse Transcription Factor Targets 2025

androgen receptor. The androgen receptor gene is more than 90 kb long and codes for a protein that has 3 major functional domains: the N-terminal domain, DNA-binding domain, and androgen-binding domain. The protein functions as a steroid-hormone activated transcription factor. Upon binding the hormone ligand, the receptor dissociates from accessory proteins, translocates into the nucleus, dimerizes, and then stimulates transcription of androgen responsive genes. This gene contains 2 polymorphic trinucleotide repeat segments that encode polyglutamine and polyglycine tracts in the N-terminal transactivation domain of its protein. Expansion of the polyglutamine tract causes spinal bulbar muscular atrophy (Kennedy disease). Mutations in this gene are also associated with complete androgen insensitivity (CAIS). Two alternatively spliced variants encoding distinct isoforms have been described. [provided by RefSeq, Jul 2008] (NCBI Entrez Gene Database, 367)

Link: https://ncbi.nlm.nih.gov/gene/11835
Set type: transcription factor
Association: target gene-transcription factor associations predicted using known transcription factor binding site motifs
Measurement: association by computational motif search

Genes (2500):
SYCP3, DEFA6, PRAMEF7, SPIN2B, VN1R5, KLK1, KRTAP4-5, ZNF34, SSX4B, ALYREF, FAM9B, PRL, EIF1AY, OR5P2, RNASE3, H2AL3, IFNA7, OR5B3, MAGEA10, ZNF780A, SERPINA3, CSTA, OR4C15, MRGPRX1, IFT70B,
GZMB, LY6S, VN1R4, MSANTD5, LOC107987479, POTEA, SPATA31F1, OR2AG2, TAS2R14, DDX59-AS1, ORM2, OAS1, KLRC1, KRTAP10-11, ZNF429, OR8K3, RDH16, CLDN34, NAT8, OR2T5, CD300LF, OR4D10, ZNF724, PEMT, HSD3B1,
KHDC1L, CDC5L, OR8G5, H2BC13, CELA3A, CLEC2D, CES1, OBP2B, ASDURF, OR2H1, SPOP, SULT2A1, OR5T3, CTAG1B, GML, LILRB5, RNF7, FPR2, SERPINB1, ALPP, SLPI, OR10A3, APOL3, CROCC2, SPDYE21,
CMTM1, SLC22A5, CYP2A7, H4C15, CHIA, BGLAP, PHF11, OR51F1, CCL27, SLC25A37, GSTM1, KRT5, OR4X2, SIRPB1, OR5H15, CWC22, SOAT2, IFIT1B, H2AB2, DYRK4, TEX19, TES, MMP12, OR10A2, DAO,
PCDHGA5, UGT1A6, ZNF260, OR2AJ1, OR5AN1, PRR23B, PHYHD1, OR7G1, H2AX, OR4S2, KRT33A, TRIM5, PPY, CUTA, KCNT1, OR1N1, TFF1, EPG5, PMEPA1, ZNF845, CYTL1, SLC6A11, NAP1L4, CYP3A5, IFIT3,
ADARB1, VDAC1, PSMG3, SLC6A19, CD300C, C4A, ERMARD, DYNLT2, PTPN1, ALPK1, DEFB132, OR14A2, KRTAP4-3, MAD2L2, DRAXIN, KRTAP4-1, TFDP1, NUBP2, HAAO, GLYAT, MRPL23, MS4A5, SERPINB9, SLC7A4, DPEP2,
MAP3K6, PLCG2, OR52E6, GPIHBP1, DRC1, TINAGL1, GIMAP5, RBMY1D, RPS6KA3, ACOT1, PTPMT1, SERPINA9, SOAT1, LPIN2, HSF5, USH2A, ZSCAN21, NDUFA3, DR1, ZNF233, LONP1, UGT1A7, POT1, FAM149A, KCNAB3,
TNFRSF1B, OR4B1, ERICH5, FA2H, OR2AK2, RNASE9, CAPN8, IL11RA, FBXW12, RDH5, POFUT4, CXADR, MMACHC, RAB11FIP1, ISOC2, EPCIP, SERPINB3, FBXW8, OGFRL1, CR1, LRRFIP1, OR5D3, ANKEF1, COPZ2, CEACAM21,
SELENBP1, PABPC1L2B, ZNF77, COQ10B, RNASE12, OR7E24, CD81, PTPRA, LRRC71, FERMT3, SERPINC1, SNORC, FNIP2, OR2T7, TCL1B, CD209, LDHD, ACAA1, COPS4, AIFM2, ZGLP1, ABLIM2, GTPBP8, ABCB1, LIG4,
ABHD13, SLC60A2, ANO7, UBA7, SLC25A41, IGF2BP2, SLC22A14, ADAD1, PCDHB5, RGL3, DRC8, PTPRU, CFLAR, OR4C46, TADA2B, YIF1B, DNAAF6, IL22, PDPR, NLRP4, RAB26, OR10W1, AOC1, FCGR2C, LCT,
FAM13A, ALKBH1, SLIRP, BIRC7, TECRL, MAGEB6, SLC4A2, CDK1, CLASP1, PARP10, DROSHA, SIGLECL1, TP53RK, CCDC86, ERVFRD-1, SRMS, TOMM20, TAS2R10, MYCBP2, SEZ6L2, OR4A16, PGBD1, SLC10A1, SPPL2A, TPPP3,
EPN1, PDZD8, SUV39H2, KRTAP13-3, GAPDH, PXMP2, KCNK6, ANG, SPEM2, HSPA1B, ROCK2, C1R, NDFIP1, GDF2, SLC49A4, CLCNKA, NPHP4, SLC38A1, ACSL4, PCOLCE2, RBAK-RBAKDN, PER2, NFAM1, SDSL, PLSCR1,
PPM1M, TAS2R13, OR5P3, UXT, ASB11, ENTREP2, JKAMP, CLIC3, PSME4, MED13, LCN6, OR51E1, CYP4F8, APBB3, SLC35A4, SLIT3, SLC38A11, GUCA2B, IL6R, ACKR3, SPIC, OR14C36, EMD, DPEP1, ZBTB12,
GPR82, EMC10, SBF2, RARRES1, MTA3, SND1, PLIN4, IL17RC, NHSL3, RAB3IL1, BEST1, FAM209B, HAVCR1, SELENOM, INS, TMEM139, CMC4, CD28, RBM48, CFAP65, MFSD6L, BCAS3, HAMP, CLEC4C, APOE,
FAM117B, IL25, LYPD8, OR52R1, PCDHA11, WNT3A, CIMAP1B, SLC6A20, TMEM259, CYP4F2, GDF15, UBQLNL, ARRDC1, TRRAP, COL11A2, MX1, AADACL4, PNISR, SHISA7, SMPDL3A, HYDIN, CIC, PDE12, UNC13D, S100B,
AMH, CDSN, CDK2AP1, ZNF804B, DEFB121, MAGEB5, GIMD1, C8B, NPRL3, BCL2L14, PPFIA2, BCL11B, BLVRA, RGPD1, PABPC3, PENK, STARD8, TSPAN1, UHMK1, NUDT11, LOC112694756, MATCAP2, MYO16, ATP8A2, FBF1,
ZNF519, GFUS, SLC26A4, PIGT, ZG16B, CCNG1, SAMD13, ST6GALNAC6, MINDY4, PRRG2, BUB1B, HAL, SH2D3C, PRRG4, DPYD, SPNS1, DEFB4B, MOCOS, SEMG2, PRR30, ID2, OR8B3, KRTAP11-1, ENPP3, SPACA4,
TARBP1, SFT2D1, MMD2, PPDPF, HTRA1, FEM1C, IMPDH1, ZNF367, PPP1R2B, GALNT18, PDPK1, TCF20, ERCC5, CD96, INPP5D, OR10Q1, LRRC73, RAPSN, SLFN12L, RNASE10, KLF6, ASB9, TMEM242, PATZ1, PRXL2B,
ADRA2B, RPS6KB1, TUBD1, RP9, IL33R, ABHD17C, SYT5, FN1, RIMKLB, SLC34A3, ATOH8, BCAR1, BRCC3, AIF1L, CXCL10, CCL23, GRIFIN, STAB2, TRIM55, ACKR1, ARHGAP45, EIF5A2, DNAJC9, MAPK1, CREB3L1,
GALNT10, ZZZ3, RGS9BP, OR7G2, PLK2, SERPINB12, ANKRD52, KDELR2, SH3D19, PDE8B, EIF3D, DRD2, KLHL38, DNMT3B, AKAP11, SENP2, UBE2A, RNASEL, TTI2, STPG3, S100A9, ASB10, TEKT1, FSTL3, WFIKKN2,
IGF2BP3, PIGU, MRPL30, PIKFYVE, SPEF2, UBE2T, FHL5, PRR14L, TAAR8, ABHD2, LBP, TSPAN11, ETV2, ZNF174, SRC, PPP1R37, MRPS31, ADCYAP1R1, HASPIN, ITGAM, SCO2, ZBTB14, TMEM170A, KCNIP4, PNKD,
PLA2G4D, TERB1, LY6G6F, CLCA1, CCDC88B, TMEM268, PLP2, CPA4, SMCO2, PYCR2, TMEM267, TAL1, TUBB4B, ACACA, TADA2A, KRR1, ITGA8, LRG1, TRPM4, STYXL2, AHCY, HIRIP3, RABAC1, PHF23, AIFM3,
SCFD2, MLPH, GPR15LG, CHIT1, MYMK, KRT6C, NDUFB6, PTPN6, SMIM22, TRAM1, ZFP62, SCD, AURKC, TEKTL1, SH2D4A, WFDC1, DSPP, QRFP, OXLD1, KCNK16, CSRP1, EPDR1, SUMO2, PARP11, KRTAP27-1,
CYP46A1, NDUFA2, LARGE2, CALML5, PCDHB14, NDRG4, CYBRD1, GTPBP6, PTPRZ1, OR2AP1, RNASEH1, SELENOP, ASPRV1, RMND5B, TXN2, MTMR6, IQCF5, SMIM26, CNOT8, TRIM43B, ITGB1BP2, POLR2C, CDC42SE1, TTC21B, TNFRSF9,
CLPTM1L, SEC14L3, PDZRN3, H6PD, HCFC1R1, DLC1, STARD3NL, TIRAP, B3GNT4, RAB34, PREB, PHRF1, SEZ6, KCNS2, ALDH16A1, SLCO5A1, ZNF747, RNASEH2A, RORA, PDZD4, OR5T2, VWA5A, ANKZF1, ATG9A, OR4C6,
KRTAP5-11, UBL4A, CCDC170, OR10X1, WWP2, NEU4, L1CAM, FYB1, CEP20, JMJD6, METTL23, PORCN, PIGH, SGCG, CEP44, SPAG17, ACY3, RETNLB, TRIM6-TRIM34, PHYKPL, SPAG9, PRKCH, SLC22A1, CAPSL, AMN1,
SPICP3, SLC25A24, DTX4, PRR15L, CD101, DUSP12, ID3, FCAMR, SLC36A1, SMIM40, DCAF12L2, CALR, IRF3, NPFF, CD53, OR51B6, ODR4, PIH1D1, NYX, ZNF775, DAND5, DNAJC8, FTO, SPIDR, TAC1,
DSCAML1, VWA3A, APP, CCDC194, LSM10, MTMR4, POM121L12, RNASE13, KRTAP4-12, GLYCTK, ATP5PB, ELF2, ASAP2, PDE4C, PPP1R9A, OR4D2, BRK1, COMMD10, MYDGF, OR10G3, KRTAP5-2, GPCPD1, PCBP2, HSD17B4, ZNF205,
TPRG1L, FYB2, NRTN, PLD5, VIPR2, MRPS35, CACNA1B, B3GNT8, CYP4F3, GHRHR, IRF1, MPRIP, MTERF2, KLK11, ATP2C1, ZNF740, TRANK1, PLXND1, FSCN2, MID2, CHRDL1, ZNF410, BSCL2, FLT4, MTFMT,
GOLGA7B, MESP1, PTGER4, ANKMY2, ASB7, LINS1, HLA-DMB, MRPL14, ABCB5, ATP1A4, PCDHA8, A4GNT, UBE2Z, ATP6V0A4, KRT71, HSPA1L, UBB, SLC28A2, SLC16A11, COG2, TNNI3, FUZ, PTGDR2, MTCH2, ABO,
SLC25A11, P2RX4, CCDC71, STX17, TMEM238L, NRP1, BCLAF3, HSD11B2, SLC10A6, SLC30A5, SNRNP200, PCSK1N, ZNF691, SERPINA2, CCR7, NR2C2AP, CD109, ITPR2, SLC25A4, ISM1, LGI3, IQCB1, TULP1, LCN8, SLC22A13,
HECA, ABCA6, HAUS2, LRRC57, BFSP2, TIMM13, PANK4, HCAR1, LEAP2, HLA-DMA, CPT1B, HGFAC, TFAP2D, EFHC2, CD163L1, LRRC1, GAA, PEX11A, WDR93, PCSK6, TMEM101, PTGDS, WNT1, KDM3B, TULP4,
GATA3, EFNB3, NDUFS8, RAPGEF4, LRRC7, GP1BB, DLX3, BBS4, ADAM33, FAM91A1, NIT2, SLC52A1, FBXL6, LRFN2, LRIT3, PRG2, ZNF532, OTUD5, NKX6-1, DPP7, YEATS4, MECP2, PEX5L, PTK6, CLASP2,
RHOJ, FIBIN, GNMT, PROK2, HRK, TPSB2, SPMIP4, MAP2K3, CYP2W1, ENTPD1, IRX5, VILL, KRTDAP, CENATAC, ANKLE1, COPZ1, NDUFB3, HYCC2, KIR2DL4, ERICH1, TRARG1, DUS1L, BAHD1, XPO4, GPR152,
SIRT1, MEAF6, CIMAP1D, ETF1, CNN3, ITPKB, RAD21L1, METTL25B, ISCA1, C1QC, LEFTY1, RSL1D1, SCN4A, GIGYF1, MTUS2, P2RY1, PRR33, HRCT1, MCF2, ADCY8, UBE2J2, GLDN, TLL2, CD244, ATP5MJ,
ANXA6, SAMD10, PITX1, MAN2A1, CNGA2, LIPM, ZNF383, KHDRBS2, MAP3K2, QTRT2, ZDHHC22, SLC4A3, OXCT1, SFXN4, SLC25A26, AP2A2, GK, HMGN3, DCXR, SLC5A1, KCNJ15, AGXT2, KCTD5, FOXN1, RRAGA,
IL15, SPAG6, LVRN, SEPHS1, ZFP14, CES2, THNSL1, ENKUR, PTGR3, GPSM1, CYLD, TMEM233, APCDD1, IP6K1, LDHB, ZNF853, TCTN3, ADAM20, SNRPD3, GLRX3, LARP7, TFAP2B, ZNF341, ANXA5, CCNI,
PAGR1, GUCY1A1, PAPPA2, SIGIRR, TAS2R39, TSTD1, GPN2, CSPG4, RNF40, CFAP119, CALCB, ARHGAP25, DOCK1, PDGFRA, DYNC2H1, ADHFE1, UBA1, HEATR9, MRGPRG, HTR1B, SERPINB6, SC5D, METTL17, HOXC5, NFKBIA,
ALOXE3, CPSF1, MBIP, PCDHGA3, SLC25A15, CKAP2L, CCDC40, ASCL4, PSMB10, MTMR10, CAMK2N2, HNRNPUL2, MTDH, PLEK2, DAPL1, PUSL1, YBX1, PKM, PDE2A, PHF6, FRAS1, GBA1, HNF1B, LIMK2, MBD4,
PGM2L1, SLC68A1, MINDY2, FXYD3, DYNC1I1, ISG20L2, ANKRD13B, ARF5, MGA, DDX18, SLC30A9, RSAD2, RPS5, SRP68, DEFB128, ASAH1, SIAH1, PRELID2, TENT5D, REG1B, PIK3R1, DAG1, KANSL1, APBA2, NDN,
CRYL1, TEX46, ERBB3, KCNE2, KPNA2, PHLDB3, LRTM2, ANKDD1B, RPL10L, PTX4, TLR8, NEK8, TLCD1, EXOC3, GUK1, FAM168A, GAL3ST3, FSIP1, PRKCA, CHCT1, KLHL13, TMEM176B, UBE2Q2, PHF14, COXFA4,
SLC35C1, MLXIPL, SGTB, NLN, YPEL3, OR5F1, YWHAB, ACSBG1, HOXA1, MRPL47, ACKR4, DNAJC7, KIF20B, IPO11, CTSG, RRN3, ENTPD7, RPL11, VWA3B, BIN3, ATP8B3, KCTD11, TCAIM, ADAM9, PRICKLE2,
TMEM174, STK16, GLB1L, SUN5, ABITRAM, SUPT20HL2, TNFSF10, DCAKD, ZNF395, FLVCR1, PSMB3, CNTD1, COA3, SHISA3, OR6C3, ZSCAN25, PIGM, NANOS3, OR2T1, ABCE1, ANAPC10, CDH12, NUP50, ZNF784, LRRC55,
H2AC4, TEX47, PRR7, SPACA3, COMMD6, LDLR, PPP1R3A, FGFBP1, ATP2C2, CXCL12, RIPPLY3, LCA5, ZBTB38, FAM111A, AJM1, RRAD, SLC6A13, ZBTB42, MCF2L, SLC13A2, TMED7, ANP32E, PRKAG1, PCDH11Y, WAS,
ADAM32, RASSF2, MNAT1, SGPP1, PDE11A, PLEKHG2, LCN2, RIPK3, ATAT1, NPR1, MIS18BP1, PARP16, CFAP52, UBE2H, DENND4C, SCAND3, RANBP2, CYP4V2, OR13A1, SLC30A4, IGLON5, GBA2, ENO3, GARIN4, POPDC1,
MYH13, BCL2L2, EHD2, FOLR2, NUP54, IRAK1, PIGR, SLC36A3, FAM193B, NR1H3, ACP2, CISD3, HIBADH, SPZ1, VPS26B, NCAPD3, OR7D4, VASP, GPR35, PGGHG, FOXO4, KCTD8, COG1, DHRS7, SURF4,
STKLD1, KCNK12, KRTAP3-3, FABP2, SMCO3, MIA, CCDC39, CMA1, DPF2, OR10AD1, RFXAP, CDX1, KDM4C, ZNF296, SPRR3, RAB33B, SMIM46, EXOSC10, ARFGAP2, AXIN2, LCN9, CALCOCO2, POLR3H, SPATS2, GALNTL6,
COL5A1, PADI3, ARAP1, TMCO2, RPL13A, ABCA1, MAP4K5, GPR3, COPB2, ACTN3, WNT3, KLC3, GBP5, SH3GL1, SLC46A2, DACH1, TEDC2, KLK14, VGLL2, TMED4, MAZ, GTSF1L, GRK6, AP4M1, RENBP,
OTUD6A, CCDC33, MYBPHL, GNPDA1, EPHB2, DAGLA, CR2, MFSD2B, DYNC2I2, SMIM10L1, RSPH3, GGT5, SLC11A1, NCOA4, POU2AF3, NTN4, ZNF44, CCDC178, JRKL, NIBAN3, CDC73, SETD3, ZNF786, IL17C, AARD,
ALPK2, RRH, ACBD6, ZC3H12A, DDX56, PTPRCAP, TM6SF1, DNAH17, ZNF35, MYRFL, CDR2L, RGMA, SPRED2, TMEM45A, NUDT5, CDC123, CHCHD10, NME6, WSCD1, DQX1, CYB5R3, PLA2R1, BOC, SYTL1, SLAMF8,
HDDC3, PPP1R11, PLCE1, DNPH1, NHLRC1, CNOT11, RIPK4, RAB3C, SDCBP2, HOXD9, OR2W3, NKX2-6, NAPRT, HS6ST2, TMEM126A, PTPN9, ADGRA3, DEF6, PPP3CC, CLRN1, FBXW10, SLC46A3, PKLR, RPS6, KBTBD13,
S100Z, CEMIP, UBD, RBFOX3, SAMHD1, APOH, QPRT, TBX15, RNF10, TAC4, CTSA, SH3GL3, TMPRSS2, CD5, NAA16, NXPH4, PSMD4, TSFM, GAP43, IDNK, EGFL7, NRG3, ARHGEF10L, UBE4B, GCG,
SPRYD4, RHEB, B3GNT9, NLRX1, GBX2, TACC1, KPNA4, MAB21L3, TPST1, PSMB7, MOB4, SLC35A3, AFAP1, TMEM223, NEUROD2, DCLRE1C, MARS1, TLR2, LEPROT, CACNA1H, GJB3, TPGS1, MFAP1, TTC9, DPYSL5,
STIM2, NEDD8, GMPR2, SLC33A2, INO80, PDE5A, COMMD5, CCDC117, BEX4, BHLHE22, PRR14, KRTAP26-1, FYCO1, GMCL1, ABCA2, SLCO1A2, HNRNPK, CCDC137, TTC36, ECRG4, SPC25, PRPH2, SKOR1, PCDHGC4, ELOVL2,
HSD17B6, PID1, GJD3, FAM174C, DEFB129, GP6, GARIN5A, CARNS1, IFT88, SLC17A2, GMPR, SFT2D2, MLANA, TEX50, LOC390937, ETS2, LYL1, PLPPR3, TMEM120A, MROH9, LYSMD4, SCPPPQ1, ALG3, AFG3L2, FDPS,
MAN2C1, CARD6, FBXO15, TGM3, SLC26A2, ANKRD37, BFSP1, GSDMC, AFG1L, SORCS2, TUBG1, RETREG3, SLC43A3, ATP13A3, MGLL, DLL3, SAMD5, LENG8, GDA, ST3GAL1, MTF2, BPIFB2, MSANTD3-TMEFF1, LCE5A, ACOX2,
PHF21B, AQP6, PSEN2, FAM181B, SPATA46, PIAS2, TMEM97, RETREG1, HSFY1, HCST, XKR5, EXOSC3, COPS2, GOSR1, YAP1, OR2A14, UQCR11, KRI1, INHA, SCIN, MAT1A, EXOC8, SPRTN, TEX28, BTF3L4,
LETMD1, MYSM1, PKP1, GARS1, C5, ZFYVE28, CFAP99, ITPRIPL2, CD47, OR1B1, CATSPERE, LEF1, RAB27B, TMEM225, SST, PLCXD3, CPM, NIPSNAP3A, ELOVL7, MRPL41, RPRML, UTS2, GREP1, GNG4, CAPZA2,
TOGARAM2, USO1, DEPP1, MTA2, BNC2, GIMAP8, RHCG, P3H1, RAB27A, CAB39, PRSS8, GIMAP7, MANBAL, PSMB8, TMEM178B, SSTR1, ZNF800, PWP2, ACRV1, CCN5, PIERCE2, MRPL10, LRRC46, FAM162B, OR7G3,
ISYNA1, DNMT1, PALM2AKAP2, NSUN7, IGSF1, TMEM102, INO80E, CES3, PLA2G4C, FOXI2, OXT, FKBP2, DSC3, SQOR, FIGLA, SLC25A23, PITRM1, OTOG, NAA20, DECR2, NOPCHAP1, MAG, RIMBP2, DMAP1, CACNA2D4,
ST8SIA4, F7, PCDHA5, XKRX, RABL6, MYEF2, PCDHGB2, RHBDL1, MINDY3, COL27A1, GAL3ST1, IFI44, ELOVL3, CHURC1-FNTB, HSD3B7, GLRA1, APOBEC3H, FZD9, FAM8A1, BORCS7, LHX8, AK8, OR52E4, DEXI, LRRC43,
IL31, SUSD4, GUCD1, DOK5, FOXB1, TRABD2B, CTNND2, MPLKIP, FOS, THEM5, TCF25, GLIPR1L1, CRABP1, CDK10, ZNF892, APOC4, PRPSAP1, PLXNB3, SCN10A, F2RL2, CGRRF1, ATP6V1G3, SESN3, THUMPD3, HORMAD1,
TEX26, ADSL, RBM3, GSKIP, ATG2B, MAPK1IP1L, ZNF561, WFDC12, TCL1A, ARL5B, BLOC1S6, MED12L, DAZAP1, SMARCAL1, DLGAP3, GCSH, DRGX, WDR73, TIFAB, ICE1, ACAD10, SMYD2, PDP2, TRIM26, HAND1,
TOM1L1, DNAAF2, TMPRSS9, NSUN6, ROBO3, PREX2, POLR2I, ODAD4, KCNG1, AZIN1, P4HA1, TLR7, FAM133B, TRAF4, IL1RAPL2, RFX6, SMUG1, RBBP8NL, TRPM5, GXYLT2, QRICH2, UGT1A1, ASMT, COL6A3, KLHL27,
OS9, ZNF25, DCAF5, ATP13A1, NACAD, ATF6B, CDR2, SETD2, NHSL1, PLCXD1, KLF5, SENP3, RNF43, EIF1B, MKLN1, NR4A1, TBC1D24, NFKBID, NIBAN1, FOXP1, MXD1, BHMT, SDC3, SLC22A9, NPBWR1,
CDH10, ERBB4, ELMO1, CA5A, DRC11, PSMG4, BPIFA3, VSIG4, TMOD4, AHNAK2, OR6B3, HID1, FKBPL, OSGEPL1, SNCB, TCEAL7, PA2G4, CARS1, IVD, CATSPERB, KLF1, FBXO28, TRIM41, GALR2, CDKN2B,
TEX13B, RAP1GAP, ADGRA1, TAF1D, ESX1, CSF3R, ABCD3, FICD, GABRB1, SPRYD3, EHMT1, GLT8D1, SPCS1, MPP4, NLRP3, NR1H4, F12, SH2D4B, RPL27A, PEX16, ENO1, FOXC2, FGF4, ANKRD2, TMEM44,
MGST1, KLHL33, PIK3C3, TLE2, CDH6, CLEC4A, PDXP, SMPD2, PPIL6, MORC4, DNAJC30, MSMB, AKAP13, RASIP1, CRB1, NMU, A1CF, PRKAA2, MOV10L1, HECW1, TFPI2, MTSS1, NAPSA, FADS2, SYN2,
UGT8, PAFAH1B3, FRMPD1, UPK3A, BPIFB6, PPT1, THOC6, RIC3, OPTC, GPR34, PPIC, NUP43, AADACL3, LRRC37A2, CHRNG, PEBP1, SGO2, TMSB10, UBE2M, CISH, MLYCD, PHKG2, MIEN1, ANO1, GPR173,
SLC15A3, OR5K4, SPSB2, CREB3L3, EHBP1, MTMR11, F5, BOLA3, CC2D1A, BRME1, ACOD1, TOR1AIP1, MTR, SDR42E2, PTPN18, RPS6KB2, HS6ST1, PRDX5, CNRIP1, OR2Y1, FREY1, HIF3A, CYP4F12, OSCAR, TRIM15,
WASF1, CDC40, MYH1, AP5M1, DCDC2B, OR10H2, DNAH1, TBATA, KDM6A, PPEF1, PGAM5, LSM5, HOMER2, GPRIN1, GTF2H2C, ABCF1, DNASE1, DCTN5, PALB2, CCDC9B, HTR6, SYCP2L, MPZ, COX7B2, ARL6,
SLC24A5, PRRC2A, CCDC14, TM4SF4, PLA2G12A, FILIP1L, TIGD5, AKAP9, IRX1, SLC38A7, DHX35, RB1, KTI12, FABP5, ZNF516, UBQLN1, STAT5A, MUSTN1, SENP6, ADAMTS14, PCDHA4, MMP17, ZDBF2, SIAH2, NT5C2,
PLEKHH2, SMC5, LANCL2, AEN, MTURN, SLC25A3, USP19, PRDM10, FAM237A, NAA80, CYCS, SNRPC, RAB37, PRMT6, ARMH2, E2F3, HRNR, AIF1, SLC16A5, IL36B, PRSS2, IFITM5, GPX4, ADH7, SYNE4,
KIF3B, RNF138, ELOF1, LYVE1, WDHD1, SOCS4, GPX1, TLR9, CCRL2, CYREN, PLAC8L1, ZNF319, CDX2, POLE, TENT2, TTLL7, UFM1, TPR, C1QTNF5, HELZ2, CST8, SPNS3, OR51Q1, MTG1, GBE1,
NPDC1, HOPX, MAPK8IP1, GRAPL, ENOX1, SPMIP10, PDCD1, MYO3B, ALOX15B, STK32B, CD1D, TPCN2, SPATA20, DGCR6L, STT3A, RAD54L, DOLK, MAFF, NUCB2, MAP3K4, BPGM, CFAP144, ANKRD33B, KDM5B, NOB1,
IFT27, GPR26, RNFT1, CCL8, SMIM43, CENPO, LCN12, PDILT, CD79B, RPGRIP1L, COX5B, SLC6A16, SLC2A10, USP44, TREX2, NDUFB11, RRP1B, PPFIA3, PCARE, PSKH1, BAZ2A, OR9I1, PMPCB, HSPG2, CRAT,
ADAT3, GPR65, ABHD5, CLEC5A, CFAP251, ECI2, PKP2, CERS2, EFCAB12, KLRB1, SLC5A9, OR7C2, NUPR1, ERCC3, NR2C2, RPL28, CD200R1, IMP4, CNNM1, TENT5B, USP30, BAG4, LSM1, OR1I1, FBXO8,
ICAM2, KLRD1, P2RY6, STEAP3, ATP6V1B2, COASY, PRKN, SCLY, NTM, CCDC190, GPRIN2, UPF3A, MPND, SYN3, PTP4A1, ING4, AMZ1, PLG, POU2AF2, GATAD2B, SLURP1, NDUFAF3, KRT12, RWDD4, RPRM,
OR1S2, MYOF, PLCH2, CCND1, BRD1, FAM120C, GPR135, MOGAT3, GZMK, NUDT16L1, NLRP5, TRIM39, LYN, ETS1, MAST3, FN3K, TAS2R1, FBXW5, CATSPERH, MRPL40, TNK1, FKBP15, SECTM1, FBXO6, WDR77,
ST3GAL6, ZNF239, MATR3, DHX37, PARD3, MCOLN3, TTF2, OR8A1, WFDC2, DDX10, PDE10A, TFB2M, VKORC1, ABCF2, SPSB4, ZDHHC4, MYADML2, ANKRD13D, OR2A25, TDRD9, RNF26, ARF6, LTC4S, PRPS1L1, CASKIN2,
ACSM2B, NRAS, ZSWIM1, MEF2A, OR5AC2, RBP7, KRT36, ADORA2B, ATP6V0A2, CLDN11, MMP1, SHCBP1L, SLK, UBQLN4, GAPDHS, TIAL1, ESRRB, PMP2, CATSPERZ, LRRTM2, WDR91, FCRLB, EXTL2, SLC30A7, OPN3,
ENTPD8, SRP54, CDK5, GNG2, SGO1, EDEM2, SOWAHD, KLHDC9, RASGRP4, CA6, CLEC4M, SMIM10L2B, AZGP1, LY6E, ZNF12, ZFHX4, STARD7, CIMIP1, ADPGK, KIAA0930, TRIM42, PFKFB3, TMEM140, MRPS5, ZNF2,
MT1X, TEX11, BAIAP2, SLC17A6, SAAL1, LAMP2, MYOZ1, NFKBIL1, FBXL15, RNF41, TRIM58, SGK3, ADAMTS10, OSBP2, CHRM1, ZC2HC1B, LIMD2, CCDC25, TMEM63B, CCDC28A, TTLL2, SPTSSA, EPPIN, ALLC, CALHM5,
MLF1, CCDC186, ELOVL4, SLC35F6, AP3S2, OR4L1, ITK, ADAM7, TXNIP, IL9, BRSK1, CLSTN1, CNOT12, TMEM271, IRGM, MMAB, CCDC112, MCRIP2, VPS41, CACNG3, SULT2B1, PIF1, PEAR1, IFNE, PSPH,
LARS2, CAMK2A, SRRD, SERPINA10, OVOL1, UST, DYNC2LI1, MMP28, FLNC, PCDHA13, SHROOM3, UNC5B, IL38, ANP32B, SPOCK1, SPTB, GID4, GOLGA1, MRPL49, PANX1, PLK4, BBS9, KCNQ1, SNX31, PHF20,
IL5RA, SERPINF2, IGF1, SLC28A1, STARD10, EN1, PRSS56, LAMA4, BANK1, GTF2IRD2B, BAAT, PRDX1, JPH2, TGIF2, CD300LD, CASTOR2, AGTR1, SDR16C5, CHMP4C, EDEM1, BAG2, ZNF592, RRM2, APOB, MYOC,
ZSCAN10, WDR46, PFDN6, LGALS1, FANCD2OS, KCNK13, OR13J1, SH2B2, ZNF444, FOXP4, STX7, GDI1, CCDC38, LDHAL6B, RPL14, ALKAL2, IQCN, SLC12A1, LSM4, TMEM260, ERP29, PURB, ANKRD28, CXCL3, ZBTB7B,
MAP1B, ATG5, LRAT, LRRC52, YLPM1, OR2C1, WDR38, KCTD14, PDPN, MGAT4D, GSTZ1, TMPRSS7, DUS3L, HCFC2, LRCOL1, VDAC2, ATP2B3, IFT81, HPX, STX12, NRN1L, SNAPIN, PPP1R14B, CARTPT, MARK3,
TMEM116, RCE1, ZCCHC7, MRPL58, ZNF248, VAMP3, ZWILCH, EVX1, JADE1, COCH, PLCB3, ADGRL3, PDE6B, NDST2, CERS3, DHX9, CA5B, LMAN1L, PCYOX1, KAZN, STOML2, ERMAP, WNK4, EPB41L4B, WFDC8,
CCIN, PSMD11, UQCC1, INSL6, SOX10, CRYBB2, LMBR1, ALOX15, FAM131B, ARSJ, P2RY13, FGFRL1, BSDC1, ABCC12, TFE3, GATM, KDELR3, CIBAR2, CES4A, NOA1, POLR2B, TNFRSF11A, KRT39, DIAPH3, SEC14L2,
OR9Q2, ADORA2A, WASHC4, LY6G6C, B4GALNT2, SLC18B1, SNX22, OR52B4, GAB3, ATP4A, PRSS38, NDUFB4, LINGO3, PPP4R1, ACAP3, CMSS1, SLAIN1, TRMU, RRM1, OR2T35, PDE6A, VSIG8, LIPG, TIMM50, ARMC5,
TMCC2, XK, LIMCH1, WFDC11, WDR82, NFU1, EOMES, ATP6V1F, PCLAF, GRK1, ZKSCAN5, BASP1, DCTN3, PGRMC2, RTL5, YIPF7, LRRC17, MCMDC2, GPR37L1, KRT79, IRAG1, TRMT10B, DCTN4, MYCL, GSTP1,
SHANK2, RANGRF, NUP93, RASAL2, DEUP1, H2BC4, EBF1, MEOX1, PACS2, GRAMD2B, TRIM45, WTAP, SNX17, EIF2B4, RNF182, NCKAP1L, TRMT11, SPMIP9, NEURL1B, F3, CADPS2, CD160, RRM2B, C1QTNF6, BPNT2,
LPL, PPFIA4, ARSA, SHLD1, TTC16, PTRH1, RRP9, KCNA1, TMEM9, HEXIM2, USP38, RABGEF1, METRNL, KIAA1143, KIF15, AGFG1, ASPDH, TTLL12, PCDHGA8, GNB5, MRGPRE, SPTSSB, PRNP, AP2A1, TATDN3,
STAC, ITM2C, DCUN1D5, RHOXF1, SETD7, OVOL2, CDO1, MPST, STXBP1, PROK1, UNC93B1, OR14J1, TSHZ1, MATN1, FOLH1, VSTM4, VPS4A, MGST2, DONSON, GABRD, ASB1, HMGA2, PAFAH1B1, TNR, NFASC,
C1QTNF12, RNF215, NAA50, ATP6V1A, ICA1, MYH14, GALNT15, ESCO2, SLC3A2, METTL14, TRMT2A, RANBP1, PRSS54, GPR139, RANBP6, GINS4, METTL26, TIGD4, PDZD2, LCK, USP50, LARP4B, MYO3A, PIH1D2, NKAPD1,
BCORL1, LTF, IQGAP1, CHRM5, SLC17A9, FAM236B, DDX47, FLNA, ZFAND4, LTBP3, FFAR2, USP53, VRK1, MYBBP1A, UBXN2B, CRTAC1, PIM3, IFT122, PBK, EIF4E1B, SYK, FMR1, HECTD2, TIPE2, TGFBR3L,
ARFGEF1, RCOR2, BST2, SHE, DEFB136, CD2BP2, ARHGAP18, PAX2, TMEM221, ENKD1, SLC25A2, PQBP1, TIMM17B, CYP11A1, ZNF48, MS4A8, CCN6, CCR8, ERICH2, NANOS2, ST6GAL1, MTERF1, CCDC24, AQP12B, ERICH6,
UTS2B, ZKSCAN7, KIN, ATP5F1C, MDH1B, ZBTB48, CRYBG1, SIAE, TNFRSF25, SYAP1, FOXR2, KCNK3, NPS, NRXN1, GJA10, SGCA, NMI, FXYD2, FBXO21, DPP8, KCNK7, KIF13A, FAM221A, SEC61G, LPCAT4,
ZNF768, TPD52L2, PSMD6, PHKA1, NOD1, MRI1, ANXA13, EML5, OTX1, DMGDH, TRAK1, DNAJC13, DPH1, RPL36, CABS1, PLA2G2E, ADAM30, BRD4, DEFB107A, WNK1, KALRN, GSG1, RNF44, CACNB2, PERM1
